Organism: Danio rerio
Source: Gene Ontology annotations
Aspect: biological process
Evidence codes: IMP mutant phenotype

Genes annotated directly (1):
- clec16a (C-type lectin domain containing 16A): acts upstream of or within, IMP PMID:36538041

Further genes annotated to more specific terms (3):
ambra1a, ambra1b, usp30

GO term: regulation of mitophagy
Any process that modulates the frequency, rate or extent of macromitophagy.
Identifier: GO:1901524
Synonyms: regulation of macromitophagy
Parent terms: is a regulation of macroautophagy; is a regulation of autophagy of mitochondrion
Regulates: regulates mitophagy
Child terms with annotated genes: negative regulation of mitophagy (1); positive regulation of mitophagy (2)
